abnormality of the cerebellar peduncle
Homo sapiens, Harmonizome dataset HPO Gene-Disease Associations

An anomaly of the cerebellar peduncles. The superior, middle, and inferior cerebellar peduncles emerge from the cerebellum. The superior cerebellar penduncles connect the cerebellum to the midbrain, the middle cerebellar peduncles connect the cerebellum to the pons, and the inferior cerebellar peduncle connects the medulla spinalis and medulla oblongata with the cerebellum. (Human Phenotype Ontology, HP_0011931)

Link: http://compbio.charite.de/hpoweb/showterm?id=HP:0011931
Set type: phenotype
Association: gene-phenotype associations by mapping disease genes to disease phenotypes
Measurement: association by data aggregation

Genes (7):
AHI1 CEP290 CSPP1 INPP5E NPHP1 TMEM216 TMEM67
